Set: MP_ABNORMAL_HENSEN_STRIPE_MORPHOLOGY
Species: Mus musculus
Database: MSigDB 2026.2.Mm, Mammalian Phenotype Ontology
Description: any structural anomaly of the dark, nonstriated, V-shaped band (ridge) found on the underside of the tectorial membrane (TM) in the basal region of the cochlea, from which fine gelatinous trabeculae extend to fix the TM to the border cells, i.e. cells directly adjacent to the inner phalangeal cells; Hensen's stripe is continuous with a more external homogeneous basal layer, from which a marginal band of an amorphous substance originates; the marginal net extends from the marginal band and attaches the lateral border of the TM to Hensen's cells of the organ of Corti. Hensen's stripe and the homogeneous basal layers display interruptions through which the fibrillar structure of the TM is visible
Exact source: MP:0013961

Members (5):
- Tectb (tectorin beta)
- Ceacam16 (CEA cell adhesion molecule 16)
- Pou1f1 (POU domain, class 1, transcription factor 1)
- Tecta (tectorin alpha)
- Otoa (otoancorin)
